GO0007229 integrin mediated signaling pathway
Mus musculus, miEAA, miRWalk GO mature

microRNAs (27):
mmu-let-7b-5p, mmu-miR-122-5p, mmu-miR-124-3p, mmu-miR-133a-3p, mmu-miR-133a-5p, mmu-miR-136-5p, mmu-miR-155-5p, mmu-miR-15a-5p, mmu-miR-17-5p, mmu-miR-181a-5p, mmu-miR-19b-3p, mmu-miR-223-3p, mmu-miR-24-3p, mmu-miR-26a-5p, mmu-miR-297a-5p, mmu-miR-29a-3p, mmu-miR-29b-3p, mmu-miR-301b-3p, mmu-miR-30e-5p, mmu-miR-340-5p, mmu-miR-34b-5p, mmu-miR-362-5p, mmu-miR-425-5p, mmu-miR-541-5p, mmu-miR-758-3p,
mmu-miR-7b-5p, mmu-miR-9-5p
